Organism: Homo sapiens
Source: ChEA3 tissue library, other lower GI
Content: genes co-expressed with the factor in samples of this tissue

Co-expressed genes (300):
PRRX1, BEND6, HOXD10, LINC02693, USP46, TEAD1, TMEM39A, DDR2, RNF150, SEMA5A, SRR, APBB2, DCBLD2, SPART, MICU3, ZKSCAN8, SLC39A6, PRTG, ATXN1, LRP12, ZNF286A, TCF12, WDR41, FAP, SOCS5,
INTS13, TRIM5, ABI2, LRCH2, PYGO1, RP11-792A8.3, ERMP1, UST, DZIP1, PCDHGA9, TTC3, ATMIN, SMARCA1, SUPT20H, PHTF1, ZNF41, CAMSAP2, ACVR1, PHTF2, PCDHB3, CDH11, CDC27, NSMAF, WASF3, QSER1,
LNPK, ZNF699, FKTN, CDK14, DSEL, CEP170, RP1-130L23.1, SMAD5, SPIRE1, HACD4, TPST1, ZNF281, TUSC3, PIBF1, HGF, PDGFC, FAM120C, MTMR2, RAI14, RBMS1, ZBTB39, MCC, NIPAL2, FAM171B, PBX1,
KATNAL1, UBXN2B, SETD7, MEX3B, PCDH15, WNT5A, MBNL2, MMGT1, YLPM1, RBPJ, FGF2, RAD50, EHBP1, ATP2B4, ZNF93, CACHD1, MAP4K5, FRS2, GPR137B, MED1, TP53BP1, CFAP97, TAF9B, PRKD3, CRYZP1,
OSBPL9, NLGN1, PCNX4, FOXL2NB, PRTFDC1, RP11-522B15.6, IRS1, COG6, GYPE, CPED1, POLR2M, SPATA31H1, MAK16, VEGFC, ZNF594, CDK2AP1, SLFN11, NKIRAS1, TRPC1, CACNA2D1, SPATA7, TMEM26, TXNDC15, NFAT5, RP11-29O13.1,
RHOBTB1, HTR2B, PRICKLE2, GTF3C3, TWSG1, RP3-389A20.5, MAML2, WDCP, DDHD1, KLF12, ITGAV, SEPTIN11, TMEM106B, ANKRD28, SHC3, CDK19, RIC8B, NLN, FNDC3A, TSLIG3A, ZNF623, XPOT, AFF4, MINAR1, POGLUT1,
MIA3, CLOCK, RSPRY1, PCDHGB3, NR2F2, PKD2, BRD10, EGFR, CDH12P2, ATF2, OR11A1, BPNT2, LECT2, GTF3C4, PTPN13, WWC2, KCND2, C5orf22, DCTN4, WASF1, KLHL20, GBE1, CSRNP2, RECK, FKBP14,
ZEB1, LRRC8C, LPCAT2, INVS, BMPR2, PWWP3B, RFX7, PDS5B, MDFIC, S1PR3, SLC1A2, ZNF398, ZNF510, SLC36A4, PPP2R3A, HMGB3P14, TNKS, DZIP3, AP000866.1, ITGB1, ZMYM4, KCNIP4, ZFP69B, EIF2AK2, NRP1,
SS18, DTWD1, C21orf140, RP11-686D22.7, LONRF2, TSSK4, INPP5F, PPM1D, CPN2, PTEN, ARHGAP28, PLPPR4, WDR35, TSPYL5, GXYLT2, ZFYVE9, KIAA0753, DIS3, PALLD, NUDT13, TPM4, PFN1P2, SENP1, RPS15AP16, SLC2A10,
CHM, RBFOX2, PRKD1, TAS2R14, SNAI2, ZFPM2, GULP1, ARHGAP21, DHX40, SACS, SDC2, POLR1B, CCDC14, FER, MMP16, TAF2, PSD3, MYO5A, SOHLH2, TRIM33, LRP6, ZNF709, PRMT3, POT1, RP11-219A15.1,
TMED8, SLC39A10, TOR1AIP1, HDX, ROBO1, RNF38, BACE1, RBBP9, RUFY2, CTD-2010I16.1, PSME4, ZNF300, ZNF287, EPHA5, ZNF532, MAP3K7, PATE2, RALGAPB, SLC71A1, PEX12, ZNF416, SPIN1, PXK, EPHA6, QKI,
ZNF649, SIMC1, ZNF354C, EMSY, ZSCAN26, BTF3L4, CUL4B, AZI2, ASB4, PDE6C, MAPK8, GPR180, MIB1, FERP1, HSPA12A, ZNF25, SRPX2, PRRC1, MKX, RBM24, EIF4G2, AKAP11, NIN, MOSPD1, ERGIC2

Transcription factor: HOXD3 (homeobox D3)
